Organism: Homo sapiens
Source: Gene Ontology annotations
Aspect: molecular function
Evidence codes: IDA direct assay; NAS non-traceable author statement

Genes annotated directly (1):
- CPSF6 (cleavage and polyadenylation specific factor 6): enables, IDA PMID:19864460

Complexes and other annotated entities (2):
- ASAP splicing-associated complex: enables, NAS PMID:29934576
- PSAP splicing-associated complex: enables, NAS PMID:29934576

GO term: exon-exon junction complex binding
Binding to an exon-exon junction complex, a protein complex deposited by the spliceosome upstream of messenger RNA exon-exon junctions. The exon-exon junction complex provides a binding platform for factors involved in mRNA export and nonsense-mediated mRNA decay.
Identifier: GO:1990448
Synonyms: EJC binding
Parent terms: is a protein-containing complex binding
